Gene group: HECT domain containing
Species: Homo sapiens
Database: HGNC gene groups
Description: References: PMID:29016349, PMID:29858610.
Identifier: HGNC group 1959
Child terms with annotated genes: HECT and RLD domain containing E3 ubiquitin protein ligases (HERC) (6); Nedd4 family E3 ubiquitin protein ligases (9)

Members (13):
- AREL1 (apoptosis resistant E3 ubiquitin protein ligase 1)
- G2E3 (G2/M-phase specific E3 ubiquitin protein ligase)
- HACE1 (HECT domain and ankyrin repeat containing E3 ubiquitin protein ligase 1)
- HECTD1 (HECT domain E3 ubiquitin protein ligase 1)
- HECTD2 (HECT domain E3 ubiquitin protein ligase 2)
- HECTD3 (HECT domain E3 ubiquitin protein ligase 3)
- HECTD4 (HECT domain E3 ubiquitin protein ligase 4)
- HUWE1 (HECT, UBA and WWE domain containing E3 ubiquitin protein ligase 1)
- TRIP12 (thyroid hormone receptor interactor 12)
- UBE3A (ubiquitin protein ligase E3A)
- UBE3B (ubiquitin protein ligase E3B)
- UBE3C (ubiquitin protein ligase E3C)
- UBR5 (ubiquitin protein ligase E3 component n-recognin 5)

Further genes annotated to more specific terms (15):
HECW1, HECW2, HERC1, HERC2, HERC3, HERC4, HERC5, HERC6, ITCH, NEDD4, NEDD4L, SMURF1, SMURF2, WWP1, WWP2
